Gene set: BAT3 complex
Species: Homo sapiens
Database: Enrichr library Jensen COMPARTMENTS
Set type: proteins located in a subcellular compartment
Resource: http://compartments.jensenlab.org/

Genes (166):
ABHD16A, ACAP2, ADRM1, AIF1, AKAP9, AMFR, ANXA8, ANXA8L1, APLP1, APLP2, APOM, ATG7, ATP6V1G2, AVEN, BAG1, BAG2, BAG3, BAG4, BAG5, BAG6, BTNL2, C1QTNF6, C4BPA, C6orf47, CA8,
CAMKK1, CAMLG, CCHCR1, CCN6, CHRNA3, CHRNA5, CIDEC, CLPTM1L, COQ7, COX4I2, CTCFL, CYP2A6, DDX39A, DDX39B, DERL2, DNAJB1, DNAJC14, DNAJC22, DNAJC24, DNAJC27, DNAJC28, DXO, EBLN2, EEF1A2, ELOA3P,
EPHX1, FAF2, FAM13A, FXR1, GET1, GET3, GET4, GJA8, GON4L, GPANK1, HAVCR2, HHIP, HIGD1A, HLA-B, HLA-DMA, HLA-DMB, HLA-DPB1, HLA-DRB1, HLA-E, HSPA13, HSPA14, HSPA2, HSPA4, HSPBP1, IER3,
INSIG1, KLRC1, KLRD1, LAG3, LARS2, LGALS9, LSM2, LTA, LTB, LTN1, LY6G5C, MAP1S, MFF, MICA, MICB, MIEF1, MIEF2, MLX, MSH5, MUC21, NCR1, NCR2, NDUFA6, NELFE, NOP58,
NPLOC4, PAM16, PBX2, PBX3, PGK2, PHF14, PRRC2A, PSMD4, PSORS1C1, PTPN22, PXT1, RBM15, RBMX, RFX6, RHNO1, RNF126, RNF138, RNF5, RRBP1, SACS, SCN1A, SEC31A, SEC61B, SGTA, SIL1,
SLC25A18, SLC7A3, SMAD6, SMPD3, SPEN, SYNE2, SYVN1, TAF1B, TCTA, TENT5A, TERT, TIMM44, TNF, TNFRSF25, TNFRSF6B, TOR1A, TP53BP1, TRA2B, TRIM10, TRIM40, TRPS1, UBAC1, UBC, UBD, UBL4A,
UBQLN4, UFD1, UNG, USF3, USP13, VARS1, VARS2, VWA7, WHR1, YWHAB, ZBTB12, ZBTB32, ZFAND2B, ZNF311, ZNF395, ZSCAN23
